Organism: Rattus norvegicus
Source: miEAA, GO Annotations indirect mature

microRNAs (6):
- rno-miR-223-3p
- rno-miR-30a-3p
- rno-miR-100-5p
- rno-miR-99b-5p
- rno-miR-383-5p
- rno-miR-99a-5p

microRNA set: water channel activity (GO:0015250)
